Organism: Schizosaccharomyces pombe
Source: Gene Ontology annotations
Aspect: molecular function
Evidence codes: IDA direct assay; NAS non-traceable author statement

Genes annotated directly (3):
- dis3 (3'-5' exoribonuclease subunit Dis3): enables, IDA (part of RNA catabolic process) PMID:29906447
- mpp6 (nuclear exosome-associated RNA binding protein Mpp6): contributes to, IDA (part of RNA catabolic process) PMID:29906447
- mtr4 (TRAMP complex ATP-dependent RNA helicase subunit Mtr4): contributes to, IDA (part of RNA catabolic process) PMID:29906447

Complexes and other annotated entities (1):
- U6 small nuclear ribonucleoprotein complex: enables, NAS PMID:32518066

Further genes annotated to more specific terms (24):
- tri1 (CAF1 family ribonuclease)
- dis32 (3'-5'-exoribonuclease Dis32)
- rrp46 (exosome subunit Rrp46)
- din1 (RNA NAD-cap (NAD-forming) hydrolase/RNA pyrophosphohydrolase Din1)
- eri1 (double-strand siRNA ribonuclease Eri1)
- rrp45 (exosome subunit Rrp45)
- ccr4 (CCR4-Not complex subunit Ccr4)
- dhp1 (5'-3' exoribonuclease Dhp1)
- ysh1 (cleavage and polyadenylation specificity factor complex endoribonuclease subunit Ysh1)
- rrp6 (exosome 3'-5' exoribonuclease subunit Rrp6)
- rex4 (exoribonuclease Rex4)
- rex2
- caf1 (CCR4-NOT core DEDD family RNase subunit Caf1)
- SPOM_SPBC609.01
- rex1 (3'-5'- exoribonuclease Rex1)
- exo2
- rrp42 (exosome subunit Rrp42)
- pan2 (poly(A)-specific ribonuclease complex subunit Pan2)
- rpm1
- rex3
- rrp43 (exosome subunit Rrp43)
- mpn1
- SPOM_SPBC9B6.11C (CCR4/nocturin family endoribonuclease)
- sts5 (Dis3L2-like 3'-5'-exoribonuclease)

GO term: RNA exonuclease activity
Catalysis of the sequential cleavage of mononucleotides from a free 5' or 3' terminus of an RNA molecule.
Identifier: GO:0004532
Synonyms: exoribonuclease activity
Parent terms: is a exonuclease activity; is a RNA nuclease activity
Child terms with annotated genes: RNA exonuclease activity, producing 5'-phosphomonoesters (24); 5'-hydroxyl dinucleotide hydrolase activity (1)
